Phenotype: pharyngeal development variant
Species: Caenorhabditis elegans
Database: WormBase phenotype annotations
Description: Variations in the progression of the pharynx (feeding organ) over time, from its formation to the mature structure compared to control. In C. elegans the pharynx is divided into the anterior and posterior regions. The anterior region includes the corpus (procorpus and metacorpus - first bulb) and the posterior region includes the isthmus and terminal bulb (second bulb).
Identifier: WBPhenotype:0000707
Parent terms: is a alimentary system development variant
Child terms with annotated genes: anterior pharynx variant (14); pharynx disorganized (6); excess pharyngeal cells (18); no pharynx (23); posterior pharynx variant (3); pharynx unattached (35); fewer pharyngeal cells (2); twisted pharynx (5)

Genes whose perturbation gives this phenotype (34):
- his-13 (Histone H3): (RNAi) WBPaper00005085
- spn-4 (RRM domain-containing protein): (RNAi) WBPaper00005160
- Y48A6C.11: (allele) WB:WBVar00144583
- his-11 (Histone H2B 1): (RNAi) WBPaper00005085
- cdl-1 (Histone RNA hairpin-binding protein): (RNAi) WBPaper00005085
- lat-1 (Latrophilin-like protein 1): (allele) WBPaper00035406
- his-15 (Histone H2B 1): (RNAi) WBPaper00005085
- ceh-22 (Homeobox domain-containing protein;Homeobox protein ceh-22): (allele) WB:WBVar00051627
- rib-1 (Exostosin-1 homolog): (allele) WBPaper00031153
- Y48A6C.12: (allele) WB:WBVar00144583
- lev-11 (Levamisole resistant protein 11;Tropomyosin;Tropomyosin isoforms a/b/d/f;Tropomyosin isoforms c/e): (RNAi) WBPaper00004944
- let-413 (PDZ domain-containing protein;Protein Scribble homolog let-413): (RNAi) WBPaper00004214
- his-16 (Histone H2A): (RNAi) WBPaper00005085
- his-64 (Histone H4): (RNAi) WBPaper00005085
- his-56 (Histone H4): (RNAi) WBPaper00005085
- pha-1 (F-box domain-containing protein;FTH domain-containing protein): (allele) WB:WBVar00144583; (allele) WB:WBVar00144706; (allele) WB:WBVar01429507; 1 more
- sqv-1 (UDP-glucuronate decarboxylase): (allele) WBPaper00031153
- mex-3 (Growth-regulating factor;K Homology domain-containing protein): (RNAi) WBPaper00005160
- ran-4 (putative nuclear transport factor 2): (RNAi) WBPaper00004328
- rib-2 (Exostosin-like-3 homolog): (allele) WBPaper00031153
- par-5 (14-3-3 domain-containing protein;14-3-3-like protein 1): (allele) WBPaper00005079
- F12F6.20 (ncRNA): (allele) WBPaper00031153
- pyr-1 (Glutamine-dependent carbamoyl-phosphate synthase): (allele) WBPaper00031153
- his-25 (Histone H3): (RNAi) WBPaper00005085
- his-43 (Histone H2A): (RNAi) WBPaper00005085
- gei-17 (E3 SUMO-protein ligase gei-17): (RNAi) WBPaper00027631
- his-44 (Histone H2B 1): (RNAi) WBPaper00005085
- his-46 (Histone H4): (RNAi) WBPaper00005085
- wrm-1 (Armadillo repeat-containing protein wrm-1): (RNAi) WBPaper00005930
- tbx-2 (T-box protein 2): (RNAi) WBPaper00027631
- his-9 (Histone H3): (RNAi) WBPaper00005085
- his-12 (Histone H2A): (RNAi) WBPaper00005085
- his-42 (Histone H3): (RNAi) WBPaper00005085
- sqv-8 (Galactosylgalactosylxylosylprotein 3-beta-glucuronosyltransferase sqv-8): (allele) WBPaper00031153

Further genes annotated to more specific terms (77):
abi-1, ant-1.1, aph-1, aph-2, apr-1, apx-1, arx-2, ascc-1, cbs-1, cdk-1, ceh-51, crn-1, cyk-4, dex-1, dig-1, dyf-7, efl-1, egl-18, eif-3.K, emb-4, fipp-1, gex-2, glp-1, hda-1, hop-1,
htz-1, hut-1, kin-19, let-418, lin-35, lin-36, lin-37, lin-53, lit-1, med-1, med-2, mex-1, mex-6, mig-14, mig-4, mig-6, mom-1, mom-2, mom-4, mom-5, mpst-7, mys-1, neg-1, nid-1, oma-1,
pal-1, par-1, pash-1, pen-2, pha-4, pie-1, pop-1, pst-1, R06B9.7, sax-7, sel-8, skn-1, sptf-3, sptl-1, ssl-1, tam-1, ten-1, ubc-18, ubc-9, unc-37, unc-52, W10C8.17, wht-2, Y111B2A.35, Y111B2A.36,
zen-4, ztf-2
